Organism: Homo sapiens
Source: miEAA, miRPathDB Reactome mature

microRNAs (2):
hsa-miR-652-3p, hsa-miR-1248

microRNA set: Keratan sulfate biosynthesis
